Set: ML-1
Species: Homo sapiens
Database: Harmonizome dataset COSMIC Cell Line Gene Mutation Profiles
Description: Human acute myeloblastic leukaemia cell line from human peripheral blood. Morphology: Myoblast. (BRENDA Tissue and Enzyme Source Ontology, BTO_0001884)
Set type: cell line
Association: gene-cell line associations by mutation of gene in cell line
Measurement: gene mutation by data aggregation

Genes (227):
MED12, RNF135, PDE6C, POFUT4, NDUFS7, BUD23, DONSON, RASGRF2, WDR91, KCNS3, NACA, PPP4R4, TACC3, SYT2, TSHB, DOCK1, CTAGE1, CPSF3, ITPRIP, CRISPLD1, NIBAN1, NAV2, ATP13A5, SAMD11, LSR,
APC2, CLIP2, KIAA1671, PRDM9, WDFY4, NEMP2, TSPOAP1, ANKRD23, KDM4E, RMDN2, TRRAP, ARHGEF12, BFSP1, TNN, URB1, EP300, NECAB2, NKX2-2, ABCC6, ZNF550, PRELP, ADAMTS17, PFAS, PAK1IP1, NWD1,
CAPNS2, ABI2, SIKE1, SLC12A7, COL24A1, ZNF300, PSTPIP1, PISD, DNAH17, COL16A1, DPP8, CCDC57, ARAP1, ARHGAP36, DAB1, CDH2, ADCY2, DCAF8L1, PIK3C2G, CNTROB, CRMP1, GOLPH3L, PSIP1, ALDH9A1, BUB1,
BMP6, GBP6, C2CD3, MAPK9, ZNF282, SLA, GOLGA2, PRRT3, CPA6, PLOD2, SORL1, ITGA5, PLXNA2, ACTR1B, PTPN13, INSRR, CIT, NOP56, NF2, OTOP3, XBP1, COL4A2-AS2, SASH1, ZNF71, PHETA2,
ECM1, BDP1, RALGAPA1, DDX12P, BPIFC, SEPTIN10, MATN2, MTR, PLEC, OSBPL8, MOCS1, IFNL2, OTUD7B, RASGRF1, GNAT3, MAGEH1, UTP25, GPRASP1, KIF27, TNIP2, ADAMTS18, DHDH, ZNF28, ADAMTSL2, LIMCH1,
SGPP2, DNMT3A, NF1, DVL1, CELSR2, ARHGAP24, CHAT, PRR12, IQSEC3, PAQR4, NBPF14, ACAA2, SCN11A, OBSCN, FFAR3, WDR97, MATN1, DNAH3, TP63, LARP4B, CALN1, PCSK5, ACVR2A, SLC15A1, PKD1L2,
KCTD10, TEX10, SLC36A3, KIFBP, MME, SLC2A9, MUC4, MUC2, FARP2, NACAD, CDC25B, CEP85, OXR1, HARS2, OR6K3, TIPRL, GPR22, ANKRD36, PPP6R1, ANAPC4, GPR155, PKD1, PRKAR1A, SLCO1B3, TTN,
OR4K13, TP53, CYP3A43, SMOC1, BSND, CCDC33, STX2, CEP350, STARD8, HMGB1P1, AVPI1, ZNF280C, NEFH, ALDH1B1, LPIN3, MUC17, BHMT, THUMPD2, MUC6, OPTC, LCT, OR4A13P, ZDHHC16, CHERP, GPR21,
CHTF18, CORO2A, KIR2DL1, THSD4, PRR14L, VCL, WASHC4, AJAP1, FRG2B, MOGAT3, THSD7B, HTR6, ZNF835, DTX2, DKC1, HLA-A, ITPKC, CD209, ADGRG4, ARID4A, ZNF586, HIPK4, RHPN2, AKAP12, ZNF585B,
DNAAF5, USH2A
